# ZNF710 (zinc finger protein 710)

Organism: Homo sapiens
Source: ChEA3 tissue library, brain
Content: genes co-expressed with the factor in samples of this tissue

Co-expressed genes (300):
EEF2, KHSRP, FASN, LLGL1, FSCN1, MAZ, MARCKSL1, CELSR2, SCRIB, PLXNA1, HNRNPUL1, YBX1, SRRM2, ATXN2L, PRRC2A, NES, IGDCC3, RGMA, H1-10, FADS2, FZD2, HCFC1, PTPRS, NECTIN1, DTX4,
ILF3, BAG6, HES5, DPYSL5, TRIM28, CNTFR, RALY, TMEM132A, SF1, HNRNPA3, RAI1, FBXL19, MTA1, SEPTIN9, DPYSL4, U2AF2, CHD4, SF3A1, SMARCA4, FUS, APC2, SBF1, EFNA2, PTBP1, PBX2,
CDK16, AGRN, CFL1, KCNQ2, PRR12, KIF26A, SREBF2, PCDH8, GTF2I, TTYH3, PLCG1, HNRNPM, TSPAN18, KDM6B, CACNA1H, TBC1D16, LDB1, NOTCH1, NEURL4, LRP3, GNB2, LRIG1, TOMM40, SMARCD1, CCAR2,
TNRC18, ADAMTS7, EWSR1, KDM5C, IGF2BP1, CNOT12, PTMS, TCF3, WDR82, RABL6, MIDN, PRPF19, NUMA1, PCDHB15, EIF4H, EHMT2, SBK1, AKT1, TUBB2B, CDC42BPB, CIRBP, NOP53, GNAI2, POLR2A, WIZ,
RPS24, AL034550.1, GPR45, MCL1, PRRC2B, IDH2, CELF3, TAOK2, TSSK5P, GOLGA2P7, PSMD3, ZC3H7B, CNIH2, AC213203.1, RPL4, STRN4, GANAB, RPL28, NSD2, BLTP2, CBARP, HS6ST1, RHBDL3, TBC1D14, FAM171A2,
HIRA, PLPPR3, ARVCF, LRRC4B, ATXN7L3, PTPRF, BRD2, AC138035.3, RCOR2, SZRD1, GNB1, RPSA, RPL7A, B4GALNT4, LMNB1, CELSR3, LMNB2, TTYH1, HNRNPK, OR2C3, DLGAP4, CSNK1E, ABL1, CIC, RP11-281B1.2,
SF3A2, SLC25A29, AGAP1, FIGNL2, PDAP1, DAG1, SDF4, FZR1, TMEM259, CRB2, RPL22, DUS1L, DBN1, IRX5, GREB1, KRTAP5-2, MLLT1, PTPRN2, EIF4G1, HES4, RASA3, CPSF1, RAB11FIP3, DOT1L, BAHCC1,
TKT, CACNG4, HDGF, E2F4, ANO8, GAL3ST2, RCN1, HNRNPUL2-BSCL2, AP3D1, REXO1, VANGL2, APH1A, ZBTB12, RPS17, RPL11, LINGO1, PPP1R9B, DCHS1, FAM168B, CDH24, GPC2, AC010970.2, PCBP1, MEX3A, PLEKHO1,
PLXNB2, CTB-63M22.1, LSM4, RPS2, ZNF865, RNF44, PPDPF, MLEC, ZNF219, NEO1, SYNGAP1, FBRSL1, VCP, RHOBTB2, NDST1, AC090498.1, GRIFIN, TSSK1B, KHDRBS1, RPL26, UBE2I, RPL23AP42, INTS1, PCGF2, MACROH2A2,
ARHGAP33, SRCAP, IGLON5, CASKIN2, DYNLL2, UBTF, SEMA6C, CADM4, LPCAT1, GTF3C1, PHB2, RP11-141C7.5, EIF4A1, SOX3, RP3-465N24.5, PRMT1, RNF40, RPL37, PVALEF, KIF21B, RP11-788A1.1, GATAD2A, ZNF664, MED24, SNRPA,
CENPV, NOTCH3, RCC2, PCBP2, HOXB3, IRX2, RNF130, LSS, CARM1, NYAP1, GJB4, HTT, MBD3, PCBP4, HMGA1, ANP32A, PRPF8, PABPN1, GPSM1, NUTM2A, TENM3, DDR1, NELFB, AC005041.11, TRMT2A,
USP19, REPIN1, RRP7A, IGFBP2, RP11-215A19.2, SLC9A3, AC093724.2, RPL13A, TUBB3, RPL35, ARHGAP35, RPL6, VARS1, RANBP1, RP11-588H23.5, MEGF8, GNAS, SH2B1, ZNF316, CDHR5, RP11-506K19.1, EIF3F, UBA52, ECI1, HSF1
